bccip
Homo sapiens, Harmonizome dataset GeneRIF Biological Term Annotations

BRCA2 and CDKN1A interacting protein. This gene product was isolated on the basis of its interaction with BRCA2 and p21 proteins. It is an evolutionarily conserved nuclear protein with multiple interacting domains. The N-terminal half shares moderate homology with regions of calmodulin and M-calpain, suggesting that it may also bind calcium. Functional studies indicate that this protein may be an important cofactor for BRCA2 in tumor suppression, and a modulator of CDK2 kinase activity via p21. This protein has also been implicated in the regulation of BRCA2 and RAD51 nuclear focus formation, double-strand break-induced homologous recombination, and cell cycle progression. Multiple transcript variants encoding different isoforms have been described for this gene. [provided by RefSeq, Jul 2008] (NCBI Entrez Gene Database, 56647)

Set type: biological term
Association: gene-biological term associations from literature-supported statements describing functions of genes
Measurement: association by literature curation

Genes (4):
- CDKN1A (cyclin dependent kinase inhibitor 1A)
- BCCIP (BRCA2 and CDKN1A interacting protein)
- PTPRM (protein tyrosine phosphatase receptor type M)
- TP53 (tumor protein p53)
